Transcription factor: Elp3 (elongator acetyltransferase complex subunit 3)
Species: Mus musculus
Database: TFLink, small-scale evidence

Targets (1):
- Pou5f1 (POU domain, class 5, transcription factor 1): inferred by curator [TRRUST]; PMID 10692469, 29087512
